# glycosaminoglycan metabolic process

Organism: Homo sapiens
Source: Harmonizome dataset GO Biological Process Annotations 2025
Set type: biological process
Association: gene-biological process associations from curated gene annotations
Measurement: association by literature curation

The chemical reactions and pathways involving glycosaminoglycans, any one of a group of polysaccharides that contain amino sugars. Formerly known as mucopolysaccharides, they include hyaluronic acid and chondroitin, which provide lubrication in joints and form part of the matrix of cartilage. The three-dimensional structure of these molecules enables them to trap water, which forms a gel and gives glycosaminoglycans their elastic properties. (Gene Ontology, GO_0030203)

Genes (29):
- DDX18 (DEAD-box helicase 18)
- TNFAIP6 (TNF alpha induced protein 6)
- HS3ST2 (heparan sulfate-glucosamine 3-sulfotransferase 2)
- XYLT1 (xylosyltransferase 1)
- HYAL2 (hyaluronidase 2)
- IDUA (alpha-L-iduronidase)
- SPAM1 (sperm adhesion molecule 1)
- HYAL4 (hyaluronidase 4)
- SGSH (N-sulfoglucosamine sulfohydrolase)
- PXYLP1 (2-phosphoxylose phosphatase 1)
- B4GALT7 (beta-1,4-galactosyltransferase 7)
- CHST9 (carbohydrate sulfotransferase 9)
- UGDH (UDP-glucose 6-dehydrogenase)
- HEXB (hexosaminidase subunit beta)
- GNS (glucosamine (N-acetyl)-6-sulfatase)
- B3GALT6 (beta-1,3-galactosyltransferase 6)
- HS3ST3A1 (heparan sulfate-glucosamine 3-sulfotransferase 3A1)
- GALNT5 (polypeptide N-acetylgalactosaminyltransferase 5)
- HEXA (hexosaminidase subunit alpha)
- GCNT2 (glucosaminyl (N-acetyl) transferase 2 (I blood group))
- EXT2 (exostosin glycosyltransferase 2)
- EXT1 (exostosin glycosyltransferase 1)
- HS3ST3B1 (heparan sulfate-glucosamine 3-sulfotransferase 3B1)
- XYLT2 (xylosyltransferase 2)
- CLN6 (CLN6 transmembrane ER protein)
- GUSB (glucuronidase beta)
- IDS (iduronate 2-sulfatase)
- B3GAT3 (beta-1,3-glucuronyltransferase 3)
- HS3ST1 (heparan sulfate-glucosamine 3-sulfotransferase 1)

Link: http://amigo.geneontology.org/amigo/term/GO:0030203
